Phenotype: abnormal mature gamma-delta T cell morphology
Species: Mus musculus
Database: Mouse Genome Informatics, Mammalian Phenotype annotations of single-gene genotypes
Description: any structural anomaly of a mature T cell expressing an gamma-delta T cell receptor complex
Identifier: MP:0008344
Synonyms: abnormal mature gamma-delta T lymphocyte morphology; abnormal mature gamma-delta T-cell morphology; abnormal mature gamma-delta T-lymphocyte morphology
Parent terms: is a abnormal gamma-delta T cell morphology
Child terms with annotated genes: abnormal gamma-delta intraepithelial T cell morphology (18); increased mature gamma-delta T cell number (5); decreased mature gamma-delta T cell number (18); abnormal dendritic epidermal T cell morphology (4)

Genes whose perturbation gives this phenotype (2):
- Tcrd-V1 (T cell receptor delta, variable 1): Tcrd-V1<tm1Kjk>/Tcrd-V1<tm1Kjk> PMID:11034374
- Lat (linker for activation of T cells): Lat<tm2.1Mal>/Lat<tm2.1Mal> PMID:12970761

Further genes annotated to more specific terms (25):
- Abcb1a (ATP-binding cassette, sub-family B member 1A)
- B2m (beta-2 microglobulin)
- Btnl1 (butyrophilin-like 1)
- Btnl6 (butyrophilin-like 6)
- Ccl25 (C-C motif chemokine ligand 25)
- Ccr10 (C-C motif chemokine receptor 10)
- Ccr9 (C-C motif chemokine receptor 9)
- Cd247 (CD247 antigen)
- Gpr18 (G protein-coupled receptor 18)
- Ikzf1 (IKAROS family zinc finger 1)
- Il15 (interleukin 15)
- Il15ra (interleukin 15 receptor, alpha chain)
- Il2 (interleukin 2)
- Il2rg (interleukin 2 receptor, gamma chain)
- Il7r (interleukin 7 receptor)
- Itk (IL2 inducible T cell kinase)
- Lck (lck proto-oncogene, Src family tyrosine kinase)
- Mkrn2 (makorin, ring finger protein, 2)
- Nckap1l (NCK associated protein 1 like)
- Ptprc (protein tyrosine phosphatase receptor type C)
- Sit1 (suppression inducing transmembrane adaptor 1)
- Skint2 (selection and upkeep of intraepithelial T cells 2)
- Tcra (T cell receptor alpha chain)
- Ttc7 (tetratricopeptide repeat domain 7)
- Zdhhc2 (zinc finger, DHHC domain containing 2)
